mmu03440 Homologous recombination
Mus musculus, miEAA, miRWalk Pathways mature

microRNAs (3):
- mmu-miR-136-5p
- mmu-miR-140-5p
- mmu-miR-149-5p
